Organism: Homo sapiens
Source: Harmonizome dataset HMDB Metabolites of Enzymes
Set type: metabolite
Association: protein-metabolite associations by manual literature curation
Measurement: association by literature curation

Genes (34):
APOA1, APOA4, APOA5, APOB, APOC3, APOE, CD36, CEL, CES1, CETP, CPT1A, CPT1B, CPT2, DGAT1, DGAT2, LIPA, LIPC, LIPE, LIPF, LIPG, LPL, MGLL, MOGAT1, MOGAT2, MOGAT3,
MTTP, P4HB, PLB1, PNLIP, PNLIPRP1, PNLIPRP2, PNPLA3, PNPLA4, SLC27A1

Set: TG(20:4(5Z,8Z,11Z,14Z)/24:0/20:4(5Z,8Z,11Z,14Z))
Link: http://www.hmdb.ca/metabolites/HMDB54078
